intracellular transport of viral protein in host cell
Rattus norvegicus, Gene Ontology annotations

The directed movement of a viral protein within the host cell.

Identifier: GO:0019060
Synonyms: intracellular transport of viral proteins in host cell; intracellular viral protein transport
Parent terms: is a symbiont intracellular protein transport in host; part of regulation by virus of viral protein levels in host cell
Aspect: biological process
Evidence codes: ISO sequence orthology

Genes annotated directly (1):
- Dynlt1 (dynein light chain Tctex-type 1): involved in, ISO
